# posterior spermatheca

Organism: Caenorhabditis elegans
Source: WormBase anatomy annotations

spermatheca in posterior gonad arm.

Genes expressed here: enriched, WBPaper00061651 (282):
acl-14, act-1, act-3, act-4, ajm-1, aldo-2, ant-1.1, apl-1, arf-1, arf-5, asb-2, atf-4, atp-2, B0353.1, bbln-1, C04H5.7, C10B5.3, C14F11.4, C15H11.11, C28H8.14, C36E6.8, C40C9.3, C48B6.10, C50B8.6, cal-5,
cepr-104.2, cnp-2, col-135, cox-5A, cpg-8, cpn-1, cpn-4, crt-1, cyn-5, cyn-7, D1054.10, D1086.11, D1086.6, dad-1, dim-1, dlc-1, dyf-7, eef-1A.1, eef-1B.1, eef-1B.2, eef-2, emb-9, ephx-1, ergi-2, exc-6,
F07H5.3, F15G9.1, F17E9.4, F19C6.2, F22B5.6, F23H11.5, F23H12.3, F25H5.8, F27C8.2, F28H1.4, F31B12.3, F32A5.9, F38B2.6, F43C9.2, F43D2.6, F49E12.8, F52A8.1, F53E2.2, F53H4.2, F54F7.3, F55B11.2, F55B11.3, F55C10.5, F57C2.4, famk-1,
fau-1, fkb-1, fkh-6, frm-4, ftt-2, gly-12, gmpr-1, gtnt-1, H29C22.1, H41C03.3, hsp-3, hsp-43, icd-1, icd-2, iff-2, imp-2, inx-12, inx-13, ipla-1, itm-2, ivd-1, K03B8.6, K07A1.6, K08D9.9, klp-12,
lbp-6, lbp-9, lec-1, lec-6, let-2, let-268, lev-11, lim-8, linc-21, linc-41, linc-45, lmn-1, M01A8.1, M02D8.2, M03F4.6, M04F3.4, manf-1, mel-11, mlc-4, mlc-7, mlck-1, mlp-1, ndk-1, nex-1, nmy-1,
ostf-4, pdi-1, pdi-2, pes-8, pfn-2, pkc-2, plp-1, plpp-1.1, pugs-6, R06C1.4, R11H6.4, R53.4, rab-1, rab-11.1, rack-1, ret-1, rmd-2, rpl-10a, rpl-10L, rpl-11.2, rpl-12, rpl-13, rpl-13A, rpl-14, rpl-15,
rpl-17, rpl-18, rpl-18A, rpl-21, rpl-22, rpl-23, rpl-23A.2, rpl-24, rpl-26, rpl-27A, rpl-28, rpl-3, rpl-30, rpl-31, rpl-32, rpl-34, rpl-35, rpl-35A, rpl-36, rpl-36A, rpl-37.1, rpl-37.2, rpl-37A, rpl-38, rpl-39,
rpl-4, rpl-41.1, rpl-41.2, rpl-5, rpl-6, rpl-7, rpl-8, rpl-9, rplp-0, rplp-2.1, rplp-2.2, rps-10, rps-11, rps-12, rps-13, rps-14, rps-15, rps-15A, rps-17, rps-18, rps-19, rps-2, rps-20, rps-21, rps-23,
rps-24, rps-25, rps-26, rps-27, rps-27A, rps-28, rps-29, rps-3, rps-3A, rps-4, rps-5, rps-6, rps-7, rps-8, rps-9, rpsa-1, sec-61.A, sec-61.B, sec-61.G, sel-9, serp-1.1, snf-9, spcs-2, ssp-37, sth-1,
stha-3, sucl-1, syx-6, T04F3.1, T15B12.1, T23B3.2, T23F2.5, T25B2.2, tat-2, tba-4, test-1, toe-2, tram-1, trap-1, trap-2, trap-3, trap-4, tsn-1, tth-1, ttr-14, ttr-15, ttr-2, ttr-34, ttr-42, ttr-51,
ubq-2, ucr-2.2, ufm-1, ule-3, ule-5, W02D9.6, W02D9.7, W03G11.2, Y37D8A.16, Y37D8A.19, Y47G6A.15, Y49E10.29, Y57G11B.2, Y57G11B.5, Y62H9A.3, Y62H9A.4, Y66A7A.7, Y69H2.3, Y79H2A.2, Y82E9BR.3, Y94H6A.10, yop-1, ZC373.2, zig-11, zig-9,
ZK1128.7, ZK813.1, ZK813.2, ZK813.3, ZK813.7, ZK930.2, zyx-1

Identifier: WBbt:0005462
Parent terms: is a spermatheca; part of posterior gonad arm
